Organism: Homo sapiens
Source: Harmonizome dataset GO Biological Process Annotations 2015
Set type: biological process

Genes (647):
MYPN, ITGB1, MTM1, MKLN1, PLD2, KRT9, OPHN1, SPC25, KRT20, INA, TAOK2, SOX9, GPSM2, PCLO, SEH1L, PXN, PTEN, RICTOR, MAP3K20, UXT, MYH14, TUBB, OFD1, RB1, BBS2,
TRIOBP, CORO6, TUBG2, CUL3, SLAIN2, ITGB5, ABLIM1, MICAL3, CFL1, NTMT1, PLEK, BIRC7, CRIPT, CLASP2, PRKCI, LMOD1, SRGAP2, FHOD3, MARK1, BRWD1, DSP, CXADR, ARHGEF11, JUP, STRIP2,
PTPA, SYNE3, ABI2, WASF2, CKAP5, TUBGCP4, RCC1, AQP1, SHC1, RHOG, CAMSAP1, PAK1, KIT, DLG1, PTK6, NEURL2, CDK5, PEX14, ATXN3, ARHGAP10, TEX14, TTL, ZPR1, CDC42, FGD4,
SH3D19, DCTN2, CEP57L1, KIF2A, STRIP1, FBXO5, RALA, DST, KIZ, KIF2B, CDK1, MYBL2, HAUS7, HRAS, NKX2-5, NAV1, KRT19, NEFL, SHANK1, DIAPH1, KRT6C, NPHS2, SHROOM3, FMNL1, INPP5K,
TUBGCP5, DYNC1H1, CLASP1, ELMO1, SMC3, KIF24, PTPN1, TTK, RAP2A, SHANK3, RFLNB, SDAD1, FER, FIGNL1, NCOR1, TNFAIP1, MICAL1, NUSAP1, KRAS, LMOD2, F11R, CEP43, ARHGEF10, RHOQ, SPICE1,
FGF7, STMND1, PALM, TUBGCP3, PROX1, INTS13, SH3KBP1, GABARAP, TBCCD1, ESPL1, SHH, SSH2, KCTD13, XIAP, NPHP4, RAB11A, DYNLT1, EHD2, CNN1, PFDN1, PRKAR1A, KISS1, DOCK2, NEFM, MTCL1,
STMN1, DAAM1, CFAP74, MOB2, SPECC1L, RACGAP1, PDLIM7, S1PR1, BRWD3, SIPA1, RAF1, VIM, MAP1B, GFAP, FGF10, PTK2, CFAP46, CAPN6, KATNAL2, KRT3, TTLL1, ADD1, VILL, NEFH, BICD1,
NCKAP1L, CNN3, KIF2C, ARHGEF28, MARK4, CENPA, WTIP, RAN, SRC, SMC1A, SEMA6A, GAPDH, LURAP1, PIP5K1C, ITPKA, CCSER2, AVIL, CEP126, OBSCN, KATNA1, FMNL3, CDC42BPG, DNAJB6, MAP1A, TMOD4,
CHD3, EPB41L3, CCDC8, PTK2B, MAP3K19, HIP1R, SUN5, KRT18, EPB41L1, MOS, STMN4, PKP1, PARVA, FBXO8, VPS4A, FOXJ1, SDCBP, HAUS3, VPS4B, DVL1, RANBP9, ABL1, PDGFB, ASPM, AXIN1,
SPTBN4, ATP8A2, ZNF207, KIF18B, CLN8, TMOD2, TTN, RSPH4A, LARP4, HDAC3, BCL6, DMTN, LAMA5, FSCN2, TMOD1, AURKC, SOD1, TPGS1, KIF11, NUMA1, NEK7, PAK5, MAP1S, PPP2R3C, SSH1,
CCL11, AURKA, GPR65, PFN2, ZW10, IQSEC2, MID1, PFN3, MAEA, CAV3, FGD3, KNSTRN, ACTC1, TSPAN32, DPYSL2, FIGN, ABR, ARPC5, TACC1, NDEL1, TUBGCP6, RGS14, BIRC5, PARVB, KRT14,
KRT76, CLIP1, KIF18A, CAP1, HAUS2, SGO1, SPIRE1, CAPN3, KIF14, NEK6, CAPN10, CCL13, RHOU, PFN1, INF2, EPS8, XIRP2, MAP3K1, PACSIN1, MAP6D1, NDC80, NIN, NISCH, BIRC3, AK7,
RP2, ROCK2, TRPM7, SPAG4, NRAS, HAUS4, DCTN6, ARHGDIB, PSRC1, PADI6, ARHGEF2, XIRP1, ARHGAP4, CHD4, CTTN, ZMYM3, CORO1B, BRK1, ARF6, TOR1A, DOCK7, MYH11, CAVIN3, CNTNAP1, KATNAL1,
PDGFRB, SPAST, FHL3, BFSP2, MAP7D3, KLHL20, WEE1, TBCE, PLA2G3, LDB3, TRIP10, PHIP, PYY, DYNC1LI2, TACC3, TLN2, PACSIN2, EPB41L5, KIF19, GAS2L3, PRKG1, PARD3, CFLAR, DAG1, CEP20,
INO80, SYNE1, SIPA1L1, CALR, LIMK1, CAPZB, RAP1GDS1, FMN2, KRT71, SPEF2, CCL3, NPHP1, CASQ1, SHROOM4, MYBPC3, MRAS, MON2, TTLL5, ARHGEF18, HTT, DYNLL1, AMOT, PARVG, APC, SRF,
PAK6, PAFAH1B1, MAP7D2, CNP, SYNE2, PDGFA, NECTIN2, DES, LPIN1, EPB41, FLNB, CDK5RAP2, TESK2, PLEK2, RANBP10, TNKS, IFT88, DISC1, STIL, SPRY2, KNL1, AGFG1, RP1, CFAP410, KIF3B,
WDPCP, CAMSAP2, CDC42BPB, RSPH1, VPS54, VAMP4, SPIRE2, CAMSAP3, HAUS1, SYNM, ANKRD1, PAK4, FGF13, PHACTR4, PDPK1, TUBG1, TCAP, MICALL2, SRGAP2C, MAST1, BRSK2, RAC1, MAPT, UGT8, MAP6,
AURKB, PAX6, ATAD1, KRT8, PDZD8, NEURL1, ROCK1, TNXB, PCM1, STMN3, CHAMP1, FARP2, FITM2, ARHGEF5, BUB3, TACC2, BIRC2, ABLIM3, SPAG5, TNNT2, CUL7, CASQ2, PCNT, SORBS1, TTLL3,
NAIP, MYOZ1, CHP1, ANK1, NF2, CEP120, MYL2, MEF2A, PRPF40A, CENPE, ARAP3, FGD1, MYH10, CORO1A, NEDD9, FTCD, DLC1, TUBB4B, MAP4, RSPH9, CRYAB, CAP2, SS18, PRKCZ, CSNK1D,
INSRR, NDE1, DAAM2, HAUS6, ULK4, CDC42EP2, PLCE1, CIB1, MAP10, KIF20A, DTNBP1, CCL24, PLK1, ERBIN, CORO2A, TMOD3, BICD2, CGN, IQSEC1, CYTH2, BBS4, TNIK, SUN2, LMNA, TUBA1B,
SPRY1, TPPP, AUNIP, ZYX, ARC, CCL7, FGD5, MTSS1, FGD2, MICAL2, KLHL1, LIMD1, MYO18A, NHERF1, SVIL, ADD2, TRPV4, ARRB1, ANLN, EPB41L2, FLII, MAP2, PSTPIP2, ALKBH4, PKP2,
IFT172, CUL9, MAP7D1, MAP7, OVOL1, SH2B2, FMNL2, EYA1, EML1, CXCL1, NEK2, ARHGAP26, STARD9, CCDC87, THY1, KLHL41, JHY, ABLIM2, INSC, CEP72, SUN3, TLN1, TUBGCP2, LIMCH1, ANK3,
KRT17, ZMYM4, FGD6, PDGFRA, ANTXR1, MAP9, KIFC1, NUAK2, PLK2, PLK3, PHACTR1, RAC3, MYLK3, CPAP, CEP350, UBE2B, FRK, WASF3, CSRP3, PALLD, MINK1, RND3, NCKAP1, ARFIP2, CHEK2,
CORO2B, CECR2, SPTBN5, PTK7, ARPC1A, EPB41L4B, CORO1C, PACSIN3, HAUS8, CNTN2, RHOJ, FSCN1, ACTG1, HOOK3, CEP63, CDC42BPA, MYH6, MYH3, TPPP3, ARHGEF17, IQSEC3, CEP57, ATP2C1, SIX4, NF1,
KRT25, RAB13, NCKIPSD, TUBB1, PIP5K1A, TPM1, ZRANB1, PDCD10, KRT74, DIAPH3, KLHL17, SPDL1, ZMYM6, TTLL6, KRT13, BMP10, RNF19A, SRMS, LMOD3, SON, EZR, OBSL1, CFL2, FLNA, HAUS5,
APOE, LLGL1, GYPA, ADRA2A, S100A9, MYH9, DICER1, ATXN7, NLRC4, BIRC8, PRPH, NLGN1, RHOA, CCL2, CNN2, SUN1, HIP1, TRDN, BCR, GCC2, ZNF135, KRT16

Gene list: cytoskeleton organization
A process that is carried out at the cellular level which results in the assembly, arrangement of constituent parts, or disassembly of cytoskeletal structures. (Gene Ontology, GO_0007010)
Link: http://amigo.geneontology.org/amigo/term/GO:0007010
